GO term: spindle attachment to meiosis I kinetochore
Species: Candida dubliniensis CD36
Database: Gene Ontology annotations
Description: The cellular process in which spindle microtubules become physically associated with the proteins making up the kinetochore complex in meiosis I. During meiosis I sister kinetochores are lying next to each other facing the same spindle pole and monopolar attachment of the chromatid to the spindle occurs.
Identifier: GO:0051455
Synonyms: attachment of spindle microtubules to kinetochore involved in homologous chromosome segregation; attachment of spindle microtubules to kinetochore involved in meiosis I
Parent terms: is a attachment of meiotic spindle microtubules to kinetochore; part of meiotic metaphase I homologous chromosome alignment
Aspect: biological process
Evidence codes: IEA electronic annotation

Genes annotated directly (2):
- CD36_27700 (kinetochore-associated Ndc80 complex subunit): acts upstream of or within, IEA
- CDC5 (polo kinase): acts upstream of or within, IEA
